# cell wall

Organism: Candidozyma auris
Source: Gene Ontology annotations
Aspect: cellular component
Evidence codes: IEA electronic annotation

The rigid or semi-rigid envelope lying outside the cell membrane of plant, fungal, most prokaryotic cells and some protozoan parasites, maintaining their shape and protecting them from osmotic lysis. In plants it is made of cellulose and, often, lignin; in fungi it is composed largely of polysaccharides; in bacteria it is composed of peptidoglycan; in protozoan parasites such as Giardia species, it's made of carbohydrates and proteins.

Genes annotated directly: located in, IEA (6):
B9J08_001901, B9J08_003910, B9J08_004410, B9J08_004786, CJI97_004111, CJI97_004666

Further genes annotated to more specific terms (3):
- B9J08_000384
- B9J08_000510
- B9J08_000614

Identifier: GO:0005618
Parent terms: is a external encapsulating structure
Child terms with annotated genes: fungal-type cell wall (3); spore wall (2)
